# Leukemia_Passioura05_37genes

Organism: Homo sapiens
Source: GeneSigDB
Tissue: Leukemia
Study organism: Human
Platform: Clontech_Atlas_13K
Source paper: PMID 15705876, TableS21

Table S2 - Genes down-regulated by N-rasG13R in TF-1 cells

Genes (36):
ACY1, AIF1, ATF1, BARD1, BCAT2, CD40, CD74, CDC123, CDKN2D, CKS1B, CRKL, E2F3, EDN2, EGR1, ELF2, HLA-DRA, IFI6, ITGA4, ITGB5, KPNB1, MAPK14, MAPRE1, MKI67, MYD88, NCK1,
PTBP1, RAD23A, RAD52, RELA, RFC4, TGFBR3, THBS2, TRIM22, UCK2, VAV1, ZBTB14
